negative regulation of heart rate (GO:0010459)
Homo sapiens, miEAA, GO Annotations mature

microRNAs (1):
hsa-miR-26a-5p
